articular cartilage
Danio rerio, ZFIN single-gene phenotypes, by affected structure or process

Cartilage of the lower jaw that give rise to a portion of the anguloarticular compound bone.

Identifier: ZFA:0001644
Synonyms: articular cartilages
Parent terms: is a pharyngeal arch cartilage
Aspect: zebrafish anatomy

Genes whose perturbation gives this phenotype (1):
- nkx3-2 (NK3 homeobox 2): (hypertrophic) nkx3-2<el802/el802> ZDB-PUB-210120-15
